Heart tumor
Homo sapiens, Enrichr library Rare Diseases GeneRIF Gene Lists

Set type: genes associated with a disease
Resource: https://www.ncbi.nlm.nih.gov/gene/about-generif

Genes (112):
GRK2, MMP9, CRP, DNMT3A, BCAR1, NPPB, CDKN2A, PCNA, TNFRSF1A, XRCC1, MEF2D, CFLAR, TNFRSF1B, MAPK3, YBX1, TRPM2, NOX5, CYBA, NFE2L2, ATM, CXCL8, GJA1, MTDH, DEPTOR, NOTCH1,
BRAF, ATR, IL10, GDF2, IL6, BRCA2, MYC, EGFR, VEGFA, UCHL1, MET, MIR155, NPC1L1, YAP1, CCL3, NRAS, EGR1, SDHC, APOE, MIR145, TRAF3, NOS3, ALK, KCNJ5, TWIST1,
BMP10, KRAS, VWF, TNF, CD47, LGALS3, RARG, TLR2, NLRP3, NOX1, F3, SIRT6, TNFSF12, OLFM4, TSC2, SDHB, APLNR, MTOR, HIPK2, ST2, MIR146A, SMAD2, NAMPT, TGFB1, ICAM1,
PRKAR1A, BAP1, CD274, IGF1, LMNA, LEP, RELA, CACNA1D, MAPK1, ANGPT2, TNFRSF11B, TNFSF10, EPAS1, VHL, ERBB2, NUCB2, HMGB1, HIF1A, PRKACA, THBS1, CTNNB1, KLF2, FXYD3, TP53, VCAM1,
PROX1, LBH, NOX4, PIK3CA, FOXO3, IL1B, HMOX1, PTK2, ADAM17, WT1, STAT3, BRCA1
